# Curvature of spine

Organism: Homo sapiens
Source: Enrichr library PheWeb 2019
Set type: genes mapped to variants associated with a trait
Resource: http://pheweb.sph.umich.edu/

Genes (20):
RP11-1407O15.2 GPRIN3 GPR179 HNF4G ELOVL5 MRPL45 MSRA IQGAP2 RASGEF1B SGCZ TMEM52B MBOAT1 SLC25A48 ERBB4 ABHD13 CCNG1 ZFHX4 CDH18 SLITRK1 C16orf95
